Phenotype: increased pseudohyphal growth
Species: Schizosaccharomyces pombe
Database: PomBase single-locus phenotype annotations
Description: A cellular process phenotype in which the occurrence of pseudohyphal growth is increased.
Identifier: FYPO:0003776
Parent terms: is a abnormal pseudohyphal growth
Child terms with annotated genes: increased pseudohyphal growth during cellular hyperosmotic response (1)

Genes whose perturbation gives this phenotype (15):
- tup11 (transcriptional corepressor Tup11): tup11+ (wild_type, Overexpression, cell growth assay) PMID:20200159
- ppr6 (PPR-repeat protein ppr6): ppr6delta (deletion, microscopy) PMID:29878109
- lkh1 (dual-specificity): lkh1delta (deletion, cell growth assay) PMID:20200159; lkh1delta (deletion, cell growth assay) PMID:22180499
- pst1 (Clr6 I prime and Rpd3L histone deacetylase complex subunit Pst1): pst1-1 (partial_amino_acid_deletion, Not assayed or wild type, microscopy) PMID:10022921
- spn1 (septin Spn1): spn1delta (deletion, microscopy) PMID:23093943
- ppr10 (protein Ppr10): ppr10delta (deletion, microscopy) PMID:29878109
- fic1 (contractile ring-membrane anchor Fic1): fic1-T178D (amino_acid_mutation, Not assayed or wild type, cell growth assay) PMID:32878942; fic1delta (deletion, cell growth assay) PMID:32878942; fic1delta (deletion, microscopy) PMID:23093943; 2 more
- ppr3 (PPR repeat-containing protein Ppr3): ppr3delta (deletion, microscopy) PMID:29878109
- cyk3 (cytokinesis protein Cyk3): cyk3delta (deletion, microscopy) PMID:23093943
- gsf1 (protein gsf1): gsf1delta (deletion, cell growth assay) PMID:23236291; gsf1- (unknown, Not assayed or wild type, cell growth assay) PMID:22180499
- vps24 (ESCRT-III subunit protein VPS24): vps24delta (deletion, microscopy) PMID:23093943
- cdc7 (serine/threonine protein kinase SIN pathway Cdc7): cdc7-24 (unknown, Not assayed or wild type, microscopy) PMID:23093943
- tup12 (transcriptional corepressor Tup12): tup12+ (wild_type, Overexpression, cell growth assay) PMID:20200159
- ppr4 (translation regulator Ppr4): ppr4delta (deletion, microscopy) PMID:29878109
- imp2 (F-BAR domain protein Imp2): imp2delta (deletion, microscopy) PMID:23093943

Further genes annotated to more specific terms (1):
- pka1 (cAMP-dependent protein kinase catalytic subunit Pka1)
